ICAM5 (Homo sapiens): relations recorded in MSigDB transcription factor motif sets

ICAM5 has its expression controlled by ARNT; CREB1; EGR1; EGR2; EGR3; EGR4; FOXC1; GFI1; MYC; PCBP1; RFX1; SP1.